mmu-miR-1964-3p
Mus musculus, Enrichr library TargetScan microRNA 2017

Set type: predicted targets of a microRNA
Resource: http://www.targetscan.org/

Genes (382):
Fbxo24, Spry4, Sh2b3, Fbxl19, Ptar1, MFSD4B, Runx2, Ccn4, Cep57l1, Slco3a1, Mtdh, Smpd3, Pip4k2b, Cep85, Gpr82, Atxn10, Zbtb8b, C1qtnf3, DAZ2, Wipf1, Mtf1, Kif21b, Impg2, Atg4b, Tmem97,
Hif1an, Tead1, Kbtbd13, Lmln, Trim34a, Aggf1, Cbfb, Nolc1, Anxa13, Aldh5a1, Slc24a4, Dcun1d4, Tnfrsf19, Mapk8ip2, Tmtc1, Batf, Esr1, Ostm1, Opalin, Ppp1r8, Eif2s2, Pcdhac2, Efnb3, Dtx4, Slc5a12,
Pcdha8, Tmem140, DAZ1, Cask, Otud3, Cplx2, KIAA1958, Prkcb, Pex5l, Mbd2, Tssk6, Lox, Slc25a36, B3glct, Mtx3, Cd200, Pik3cg, Hnrnpu, Ndufaf2, Hey2, C18ORF63, Scn1a, Dnajb5, Zic4, Parp8,
Prkci, Tmem158, Pcdha1, Dcaf12l1, Sntb2, DAZ3, Cacng3, Zcchc14, Megf6, Ube2l6, CASC10, Tfap4, Camk2g, C5ORF49, Irf2bp2, Nfatc1, Sh3rf1, Nagpa, Prrc2b, Pcdha5, Brd3, Scd1, Ddias, Prdm16, Srd5a3,
Jph2, Srrm4, Pcdha10, Plk2, Cyth3, Svil, Id4, Csnk1e, Thrb, Cux1, Ankrd28, Elac2, Gfpt2, Irs2, Sox12, Ascc3, Ildr2, Bcl2, Tmem51, Ammecr1l, Dph5, Rxra, C2ORF72, Epc2, Or2h1,
Dpp9, Exph5, Pcdha3, Btbd7, Ttc38, C21ORF91, Mettl8, Ptprb, Tet3, Spg21, Vps41, Dleu7, Stxbp5, Grk3, Pik3r1, Il6ra, Nmt1, Lrat, Maged2, Heg1, Aak1, Tmprss5, Cldn11, Pdik1l, Rgs7bp,
Pgr, Slc2a12, Syt14, Ola1, Atxn1, Fcmr, Adipor2, Insig2, Phlda1, Usp45, Yaf2, Marchf9, Acsl1, Sash1, Slc44a2, Nat1, Fyb1, Tnfsf15, Atad2b, Etaa1, Zscan2, Btbd19, Kcnv1, Plekho2, Wac,
Tbx3, Tmem185a, Bicd2, Ric1, Tmem117, Creb1, DDTL, Kcnd2, Tbc1d24, Gprasp1, Slc30a10, Lrch1, Zdhhc3, Asb7, Foxd1, Tat, Fam219b, Trim39, Rnf2, Vmp1, Gnl1, Dhx15, Lbh, Gpatch4, Gfer,
Slc35f6, Rbm4b, Slc9a8, Zfp3, Gramd1c, Zranb2, Pdk4, Kcnk10, Vps4a, Schip1, Bag1, Peg3, Tenm4, Pitpnm3, Pcdha4, Leap2, Tmem164, Lrrtm3, Pcdha2, Tnpo1, Rassf2, Lmo3, Gabrg2, Zfp865, Rflnb,
Nexmif, Snx18, Hoxd8, Gas2l1, Ppp6c, Ltbr, Slc47a1, Pcdha6, Chmp7, Ism1, Clock, Col18a1, Ivd, Cln6, Pcdha9, Tlr5, Dynll2, Mfap4, Col19a1, Adamts15, Ggact, Gab2, Akap5, Stag2, Sec11a,
Mmgt1, Myo18a, Adamts8, Fgf23, Asb1, H2bc21, Wwp1, Cntn2, Wnt16, Rell1, Lnx1, St8sia4, Pter, Cbln2, Lrp6, Cmpk2, C11ORF95, Ntn1, Mospd2, GAB4, Cd47, Mrpl30, Stxbp4, Cacna2d2, Adat2,
Igf2bp1, Grin2b, Iqschfp, Echdc1, Abcg1, Pcdha11, Atp11c, Camk2a, Surf4, Tmem64, Ncam1, Cntnap3, Klf12, Ina, Gnao1, Kcmf1, Adh7, Slc7a14, Entpd7, Fosb, C8ORF46, Prrg2, Rims2, Arl6ip5, Sobp,
CNTNAP3B, Prickle2, C1ORF198, Tspan14, DAZ4, Arcn1, Zfand3, Scly, Ppm1a, Fam161b, Nanos1, Angpt2, Iffo2, Prkar1a, Kcnmb4, Cdh26, Gpr45, Nsd1, Arfgef2, Gpr180, Cyb5b, Tmod3, Cd36, Lysmd3, Tlcd4,
Chrdl2, Zc3h4, Trp73, Sepsecs, Septin11, Pakap, C12ORF76, Actc1, Cdx2, Angptl2, Htr2c, Mapk1ip1l, Bcl6, Msrb3, Fgf5, Gucy1a1, Btg1, SMIM21, Mapkbp1, Cyb5d1, Aagab, Abca5, Ppp1r3c, Foxk1, Pde6h,
Igdcc4, Ier5l, Slc14a1, Pptc7, E2f3, Pigl, Tmem182, Ngfr, Fbn2, Twsg1, Tgfbr1, Suv39h2, Proser2, Wrn, Azin1, Dclk1, Enpp1, Wipi1, Pcdha7, Mtmr9, Slc25a27, Adamts1, Srgap3, Sfmbt2, Cln8,
C6ORF222, Pdzrn3, Eif4ebp2, Sptbn2, Pcdhac1, Pcdha12, Maea
